REST_K562_hg19_2 (part 3 of 3)
Homo sapiens, Harmonizome dataset ENCODE Transcription Factor Binding Site Profiles

Set type: transcription factor binding site profile
Association: gene-transcription factor binding site profile associations by binding of transcription factor near transcription start site of gene in cell line
Measurement: transcription factor DNA-binding by ChIP-seq

Genes, continued:
TMEM179B, RALGDS, LOC100240734, BPHL, SNHG3, IMPA1, RWDD4, THUMPD1, SCD, STIP1, NAPEPLD, TFAM, DLK2, ECI2, PTPN2, ELP2, PSMB2, VIM, GTPBP4, MED22, ARID4B, DBIL5P, UBE2A, ATP6V1F, H2AC15,
POU2F1, TMEM64, FBXO36, TTPAL, AGRP, MALAT1, RAPGEF6, ATP5PD, BTBD1, UBE2W, TLE2, SGTB, SCAF4, MAEA, GOLGA3, VIL1, HYCC2, EIF3J, ZNF195, ZNF692, GMPS, PPDPF, FBXO42, RPS7, SH3BP2,
CSRNP2, EIF2B5, RETSAT, GCLC, SIRT7, TCAIM, GIPC1, SPATA2, DOCK7, H3C12, ATXN2L, MIR1538, KCNC1, GTF2B, GJD2, IDUA, FAM24B-CUZD1, C9orf163, NDUFAF7, MRPL9, PRSS27, NEMP2, DPP8, ADGRB3, CETN3,
KRCC1, TYW3, LETM2, C8G, RPS10, DYNC1I2, GRIN3A, SLC35A3, POU3F1, TOB2P1, ORC1, LDB1, B3GNT4, SAYSD1, SPECC1, ADGRD1, PCDHA2, RNASEH1, TNNC1, NFKB2, BAK1, NMRAL1, YRDC, HIC2, LRWD1,
NT5C2, ITPKC, CREB3L2, RPS3, GTF3C4, TP53, ARHGEF40, URB2, USP37, LGALS12, APH1B, MAP1B, SYT14, RAPGEF3, PELI1, FBLL1, EMC8, PROM1, HMG20A, TUBB6, GALNT9, TWF2, SMIM29, SNU13, TAAR5,
TSEN15, NUCB1, EOGT, MIR3193, CCDC159, AK1, ZBTB35, VMP1, INSIG1, GTF3C2, UNC119B, H2AC16, RFPL4B, KDM4C, UBE2R2, FUT2BP, ZBTB48, FBXO4, C5orf24, LSM14B, ZBTB10, EIF1B, UTP11, ANKRD34A, CDKN1C,
TMEM50B, USP45, ARRDC1, IQCH, AUP1, ZUP1, ZNF184, FURIN, DDX55, BRPF1, TOP3B, PPIE, DCAF16, SEPTIN7, GMPPB, SLC30A1, PPP1R15A, TCP1, SEPTIN1, ASCL4, IPO11, ADGRG5, CIMIP5, MAP3K8, KNSTRN,
DESI2, MCM7, DBNDD2, TIGD5, CS, RPS24, DELE1, CDC50A, EDC4, MIR4687, TRRAP, LINC00467, RANBP1, ISL2, H6PD, RIC8A, PRXL2C, CYP4X1, NFKBIB, PMS2P5, UFSP2, NUP58, H2AC13, FAM13A, YIF1B,
HNRNPF, APOBEC3B, MAML3, SAMD10, ADAP1, LRP11, VWC2L, REST, AQP8, DUSP22, TMEM128, NOC4L, PDE3B, POC1A, ZCCHC7, TIGD1, BBIP1, NHERF1, ACTL10, EFHD2, MRPL37, CFP, SSNA1, VPS29, PPM1N,
FIBP, GPR85, PRIM1, PCNT, MIR4706, LMNB1, DDB2, NPB, TBC1D23, EEF1G, SRRM1, ZKSCAN2, KIF2A, ETV2, MRPL13, CNDP2, POLE3, ZNF146, GCM2, RWDD3, EIF2S2, H19, SLC36A4, RPTOR, ERG28,
ZNF556, MDH1, ABLIM2, EIF4G1, SP3, ERCC3, UNC119, NUDCD2, VPS36, FBXL17, NDOR1, TTC13, ZWILCH, RBKS, CTH, HADHA, NSUN2, VHL, METAP2, EIF2B4, TOMM7, ELMOD3, BCAP29, FKBP3, DUSP28,
RFFL, BFSP1, LOC643339, OARD1, ANKRD26, GPN3, ECI1, IL17RC, MISO1, PSTK, MOCS3, MAML1, MPDU1, TCP11L2, COL5A3, RPL38, TMEM87B, RBM4, BBS7, TECR, CAGE1, PRDM10-DT, RPS3A, CHPF, ABHD14A,
DTYMK, ITPKA, REPIN1, DRC4, SCAP, KHDC1L, ZCCHC8, STK17A, SRD5A3, PDGFA, MIR575, ZEB2, CASC3, SMYD2, BYSL, GADD45A, BID, LOC100289495, RO60, RBFA, EML4, RASGRP3, CCDC180, GALE, TIMM10B,
ZBED5, PRCP, ZNF684, FGF21, SMIM11, DNAJB4, TP53BP2, ATAD2B, TADA1, RNH1, TTK, DMTF1, ANP32A, DISP2, RSL24D1, MARCHF11, SYCP2, URB1, MIRLET7BHG, SCO2, OXSR1, SPDYC, ZNF878, DDX42, GTPBP10,
LAMB3, SNW1, AGPAT5, GFM1, MIR4690, SCN3B, TMEM187, LBH, CENPN, PRMT7, TMEM121B, NRM, RASSF5, CYSTM1, GABBR2, GTF3A, SNUPN, CILK1, TAX1BP3, FAM120B, CCND2, DCXR, PRP4K, LOC729911, LONRF1,
WTAP, DMAC2L, DPH1, TRAF3IP2, PTCD2, ARID5A, FOXJ2, SLC5A3, TPMT, ATF7IP2, CFLAR, IDI1, OBSL1, SMIM12, RPS6, MAPK14, CD55, CISD2, C11orf71, RPS6KC1, GUF1, ACBD3, C20orf203, CCNA2, SERTAD3,
PLOD1, RPL27, C8orf33, PSMA7, LTV1, MIR124-2, PHB2, DLG4, USF1, PIP4P2, BROX, ATG9A, LPGAT1, ZNF816, PAGR1, LRRC8E, FGFR1OP2, MFSD2B, CYRIB, CLN3, FBXO11, PIK3IP1, MNAT1, RBM48, NTAQ1,
PTPN1, PFDN1, HMOX2, SSBP2, WBP4, MPHOSPH10, TRIM6-TRIM34, TNFSF12, OSBPL3, TMED1, SNCG, TRNT1, EEF2K, BAX, EOLA1, CENPH, CRACR2B, CRCP, LOC728743, PDK1, ACVRL1, SERF2-C15ORF63, DNTTIP2, ZNF440, STAT1,
LOC100506804, ATP5PF, PLS1, CHAMP1, ZSWIM4, EARS2, TBXA2R, HSF1, WDR76, AURKA, DPY19L2P3, LIG1, VDR, UBA52, ZNF565, SENP1, POLR3F, ANKRD17, TWF1, LOC100270746, USP9X, DCUN1D1, LOC100507557, FAM227B, VPS37C,
POLK, ACAP2, SLC35A4, CTDSP1, GART, CTBP1-DT, NDUFC1, PPP1R13L, RAB11FIP1, LOC646762, CCM2, LENG8, SCFD2, TBC1D15, ZNF180, PEF1, TRAM2, LRRC37A3, DNAH14, SSBP4, SP5, APOM, ANKRD34C, PGAP2, CLCN3,
UBA6, GDPD1, CERT1, SMARCB1, OCIAD1, PDE7A, C6orf52, H2BC11, MSANTD3, CYP2R1, HEXIM1, CDK5RAP3, TMEM101, LOC729506, THAP7, LOC100133091, OSBPL8, LAPTM4B, SNORD76, SENP7, KICS2, GLB1L2, ANAPC10, CCDC59, TAF6L,
THAP1, OXSM, NFYA, ATAD3B, PROS1, NDUFS7, TRIM65, DIABLO, TTC9C, LAMTOR5, VPS26C, PON2, DAP, WASH2P, PACRG, NFKBIL1, EFCAB13, ZBTB4, SNAP29, KLHL7, ST8SIA3, UNC45A, ARIH1, MIR138-1, SMG1,
MOSMO, RSRP1, HDAC6, KRT8, AKIRIN1, CBLB, KCNJ6, IL10RA, ZNF830, NDST2, RSL1D1, KIAA0753, OLFM3, ZNF79, SNORA17B, FERD3L, CCPG1, STX16, C9orf78, CASP9, AFG2B, CCT2, GAS2L1, METTL8, MYL6,
TRAPPC3, NPM2, KLC1, HECTD1, PIDD1, CTSC, TYMS, IGF1, LHFPL2, SLC25A6, HP1BP3, UBR3, SNORA3A, HPF1, PPP4R1, PRELID3A, SNHG9, GPR155, NEK9, AP3S2, OTUD4, MTF1, PAM16, VIP, PEAR1,
C2CD4C, KATNA1, AATF, SWI5, THRAP3, TBL1X, PAXBP1, GJD4, MRPL17, PAFAH2, YOD1, MRPL10, ZNF580, CDK4, BBOF1, FNDC1, RBM38, LYAR, TP53RK, SNORD2, PLD6, CSTF1, H4C11, CORO1B, H4C3,
VSTM4, GNAO1, NUMBL, SLC14A1, PAQR3, CENPT, ADK, SKP1, PIGS, LRRC40, ARL6IP6, C21orf58, KARS1, RNFT1, OR51T1, NDUFB5, MTPN, ADPRS, VPS72, UBXN4, NSL1, ZNF584, LIN28B, FBXO22, RPL8,
CHST2, ODAD1, LNPK, NFASC, SFSWAP, TMEM231, MTCH1, IFI6, PBX2, IFT56, TRIM28, MIR124-3, TRIM6, FITM2, SCN9A, TLCD1, SLC27A4, ANPEP, STK4, RCOR1, KIF20B, ZNF566, MIR21, USP12, ATF5,
NDUFS5, TUBA1C, TMEM151B, DBF4, RNF115, FBXW5, SEPT5-GP1BB, ATL3, KRT18, ZBTB45, PPM1L, MS4A3, TEN1-CDK3, NDUFS1, HES2, REL, NALF2, HSPB3, IER3, UBL7, CA14, MRPL49, ITGA5, MIR4633, GLRA3,
ITFG1, HSP90AB1, LRRC24, NUP98, GABRA1, MAK16, DERL2, FLJ44511, TAOK2, COQ6, MEFV, TADA3, RPP25, RALY, TNFRSF12A, ADAM8, EXOC3-AS1, GABARAPL2, LOC643201, SNORA84, UFL1, DDX54, PIEZO1, OIP5, MINDY1,
DUS4L, GNB2, ETFB, DDX51, AP5M1, COMMD3-BMI1, RAB28, CMAS, SLC38A12, HSPA14, SLC39A9, GAB1, PLCXD1, HIBCH, GON7, ACADVL, UBE2H, MVB12A, XYLB, IQCN, NUP133, LMBRD2, ITIH1, FBXO45, TMEM164,
PA2G4, IL27RA, PLSCR2, AK2, ABCF2, IGDCC4, LINC00339, CDC45, NAA25, SKOR1, TERF2IP, APRT, TCERG1, PPP4C, SNAPC5, AP1G1, POLR2A, AKR1A1, TFE3, RPL17-C18orf32, RASIP1, USP8, ZNF576, SOX18, POFUT3,
C6orf120, ELOVL1, MIR22, CRTC1, SLC29A2, RING1, XRCC4, DENND1A, CELF1, SFT2D3, SNORA7A, GFUS, NDUFB10, DSCR4, HOXB9, GTPBP1, SLC52A2, PEX14, NDUFV1, SCAF8, C5orf34, ANKRD49, IQGAP1, VSX1, RBMX2,
PARP4, PRLHR, RPL7, RPL37, TUBGCP5, MRE11, GALNT2, CHMP2B, ERLEC1, SEC23IP, LOC100131496, CPPED1, DKKL1, AMER3, PINX1, TRIM13, ATE1, TAS1R1, CKLF, ACTN4, ZNF432, EHBP1L1, MBLAC1, PDAP1, NUP85,
RPL29, BOLA3, PCID2, SNORD16, TMED7, COG4, TTLL5, EGR1, UBE2L3, SNORA17A, PSMC3IP, IMPDH1, MAN2C1, KCTD5, ZC2HC1C, MTERF4, EPC2, SLC12A5, ARK2N, MTMR14, HSF2BP, LMBR1L, MYO1D, OR51B5, SIPA1,
COA1, TRMU, UBE3B, LINC01011, RNF6, PHF7, LENG1, SGMS1, MARCHF8, NME3, LPIN2, LHX3, PCOLCE, CDK12, LIMD1, TRIM33, LOC100506083, KPNA4, TYW1, RPS27L, MIR4470, GSS, HMMR, CCT6A2P, FUCA2,
CWC27, NAGPA, ISG20, SMPD3, HSD17B1, KLF13, PEX2, TAF3, DESI1, TVP23C, XRN2, MT1IP, ERF, KHDC1, CLCN7, CDC42BPB, EIF4G2, YPEL1, ZNF136, MAP4K1, SLC16A5, RPL18, C4orf33, MIR4738, EZR,
AKR1B15, NOL3, SUPT7L, HCN1, LRRC45, DCP2, TMED2, RCE1, MIR4707, PAXBP1-AS1, PLK3, SAPCD2, STIL, HS3ST3A1, TTC3, SEC61G, SOCS2, CHAT, H3C7, MIR4479, SFPQ, GANAB, HERC4, AHI1, CDCA3,
RFWD3, UBE2T, LINC01465, STAT4, TMEM74B, PKN1, ANG, IRF1, ZRANB2-AS1, RIMKLA, POLR2D, MST1P2, TNPO2, RPL18A, AP3M2, GPATCH1, AP3B1, TM2D2, NOTCH1, FOXJ3, EIF1, IL6ST, ACADM, HPCA, TACC3,
FDFT1, GGNBP2, NRAS, ZNF280B, PLEKHA8, CKS2, UBR2, SF3B3, ACD, PKMYT1, NMBR, HADH, SPINK4, SLC35G2, LSM5, CTBP1, PGGHG, CTSB, MIR200C, FKBP14, RPLP0, PTPN9, CEMIP, JMJD8, GUCA1A,
CRLF3, VTN, FBH1, TMEM267, TVP23C-CDRT4, MIR4795, LOC100507501, KMT2E, PCSK9, THNSL1, SDHAP1, MIA3, PRORP, PSMC6, NSRP1, SLEAR, HS3ST2, SYP, LINC01816, SERPINA10, CDC23, ATXN7L2, RAI14, KCTD10, CTCFL,
RNF113A, LOC100128288, ACTR6, CMC1, MIR182, RFX5, DENND3, SECTM1, LAMP5, POLR2B, SLC25A39, NUDT3, NT5DC3, C5, NELFCD, TRAPPC14, LDLR, ACOT13, SIX4, SEMA4B, NBPF1, CLRN1, RABGGTB, MIR7-3HG, SEC61B,
ITM2A, ZNF510, GLUL, NIFK, KCTD7, BOP1, DLD, OPN3, MRPS30, AIG1, WDFY2, SMIM19, GEMIN7, LSM10, INTS2, MGST2, GRPEL1, SNORD104, TARS1, RECQL, R3HDM4, SAR1B, SRPK2, ANAPC13, PCBP1-AS1,
WHRN, GPR3, PRG3, MRPL15, INO80, PBX3, WDR41, LDLRAP1, CANX, GATD1, EXOC3, SPI1, MIR141, ATXN2, SCN2A, SYNCRIP, KRAS, MPG, PTRH1, ZNF239, TMBIM4, PTPRN2, ICMT, MIR1205, MRPL23,
SLC9B1, ZFYVE9, TPM2, UBE2M, TRIB2, MAF1, WDPCP, TP53INP2, CATSPERG, ARR3, ACTR3B, SERHL2, ATP5MK, HSPA4, KLF3, GPRIN1, STK25, ZNF408, ARPC5L, NDUFAF4, BOD1L1, PHOSPHO2-KLHL23, DNAAF8, AVL9, CALM1,
METTL17, MAP4K4, DGKD, HCG11, VPS45, MIR451B, RETREG2, ADAT2, ZNF33A, RARS1, CCDC90B, TAF11, AZIN1, ENO1, TMEM196, HMGN4, CARNMT1, CA8, SPINT2, EED, SRSF8, ZMAT5, NCAM2, CEP295, CARS1,
CCDC87, SLC35F6, GATAD2A, PPFIA3, GRM5, ARAF, FHIP2B, MRFAP1, KCNK3, PNO1, RSRC2, FBRSL1, CSPG5, RPL9, UNC13B, KMT5C, FOXD2, OSGIN2, SOCS3, ALDOC, RPRD1A, KLHL20, SIL1, WDR33, SLC25A45,
ZNF595, TMEM183A, DNAJA2, TSC1, MIR191, STEAP3, PSMC3, CCDC77, ZNF3, CAPG, TRIAP1, RDH10, SAMD14, ERBIN, SEZ6L, RSPH3, UBAP2, STX6, DARS2, SMPD4, TM9SF3, POLA1, USP24, WDR35, IVNS1ABP,
CRY1, UNG, DDX27, BTBD10, MAPK1, CCNL1, SMARCE1, RFC4, TSG101, AP2S1, ZNF768, HIPK1, PEAK1, TLE3, METTL23, EMC1, ADPRM, PRTFDC1, DGUOK, ARPC5, LHFPL5, ANAPC16, FSIP1, FMNL3, MFSD1,
LRCH3, MTPAP, NCOA6, AIDA, ZFAND2B, NBN, SNORD50B, WDR89, AGRN, DDIT4, MYB, IDH1, PRRG2, MIR4750, SRSF9, HMBS, TUT7, NUP188, HEBP2, MIR196A1, ARL6IP1, LRRC20, IZUMO1, SOD1, JMJD6,
LHX1, SLC39A8, LEMD3, SCARNA2, CD33, ATXN1L, MIR3613, DVL1, RPS6KA4, NDUFS3, NDUFB6, LOC100288181, SPEN-AS1, NME1, RNF222, ZNF641, ONECUT2, DIPK1A, DPP3, RCBTB1, DDX59, ZNF436, SCPEP1, AHSA2P, TRIP6,
MMS19, EPM2AIP1, RNF214, CDH24, THAP6, GSTM4, SUPT5H, GOLPH3, MDN1, NLRP6, H4C9, GEN1, TSPYL1, ATP5F1B, ADARB1, HSPH1, VGF, NISCH, SYT5, SURF6, ANKRD10, CSRNP1, ZFPM1, THAP2, NAA15,
PYCR3, ZKSCAN3, WDR48, E2F7, PAN2, CDC20, SLC39A13, VAMP2, FBXO8, ASPHD1, PELP1, GALNT10, DAGLB, TDG, PIWIL4, DCTN5, MCM3AP, ITPA, MTREX, NALF1, MAPK11, NEAT1, LOC389247, TAF12, C21orf91,
ATF2, PRRC1, ZBTB21, LSM3, USP30, EFNB1, SNRPC, RGS10, MIR938, NFIX, SMPD1, SERPINH1, RAD51AP2, FAM219B, USP47, QPCTL, PAK2, DDX39A, C8orf82, BORA, CDCA8, GABPB1, ID1, RERE, GIPR,
TYROBP, PTPRT, LOC399815, CCL24, ASAP3, RASA2, IFT25, LSM7, MRPS17, SNRNP35, TCEANC, AKIP1, ARMC6, UBE3A, BET1L, C2orf69, VAMP3, AIRIM, PHRF1, ACTR3, UBR5, VSTM2L, CPLX2, TFIP11, ASCC1,
SLC5A1, CPED1, MED1, CDK11A, RBM15B, EEF1A1, PABPC1, H2BC13, POLR3E, ATP1A3, SEC13, CRTAP, TBC1D5, POLM, ZSWIM5, CNGA3, NOAZFP, PPIL6, TUBGCP3, C2CD3, IL10RB, ELMOD1, DGAT2L6, MCAM, EMC6,
TMEM259, RPA2, UFSP1, HECTD3, CLCN5, SMIM15, CAD, RNF217, ZNF74, FRG1, TRAPPC2, HSPD1, KDM7A, CBX3P2, MRM1, ING1, DCP1A, PALS1, FBXL19-AS1, DNAJC27-AS1, GMEB2, ASF1B, L2HGDH, BAG2, ATP6V0C,
TGOLN2, COG8, IRF9, USP15, SLIRP-OT1, ATAD1, CENPS-CORT, TTC19, VCF1, PRKCQ, MTG2, DLX1, ANKRD12, FGFRL1, MIR3155B, HNRNPA1L2, PCDHGA7, DDX21, CTNNA2, GDPGP1, DYNLL1, SLTM, LRRCC1, POLR3GL, GPAM,
ASPH, DPP7, SLC9A8, SUMF1, DEDD, EYA3, HAUS7, GABRD, CEP250, C1orf53, CPNE4, DCUN1D3, MRRF, GPR78, ZZEF1, PRKACB, CIZ1, CD82, KCTD13, MIR181A2HG, KRT3, NOA1, NDUFV3, NTMT1, C11orf21,
MIR4519, LOC153684, TFB2M, CDK5R1, PARP6, PHF13, MIR1253, MSH3, CEP192, USPL1, SMC6, GDAP1L1, RAVER1, STAT5B, SDHC, MIR142, ACVR1, NUP88, CDC14A, AMZ2P1, ANKRD13C-DT, ERI1, MIR3131, TPK1, MRPL22,
SRBD1, MIR4505, RPL10A, RCHY1, MIR675, GATB, OR2Z1, LRRC4B, KLHL5, GADD45G, IPO8, COPS6, EEA1, TRIM52, DUSP13B, BCAS2, DTNBP1, ST8SIA5, NAA50, FBXO5, AGAP3, CAAP1, HSF4, AKAP8L, TPD52L1,
NUDT8, LAMP3, SNHG29, FOXN2, G6PC3, BCL6, PI4K2A, RPL10, ATG10, MT1DP, NME2, ZNF512, ACSL1, RBM6, COX7A2L, PLAGL1, TANGO6, SRSF4, TBL2, OTOP2, PTS, ARFRP1, SCAND1, SUPT6H, CITED4,
THEM4, RALB, HEMK2, CHMP5, EPOP, SCGN, ERC1, RAB11A, BBS9, EIF3E, GLB1L, PCNA-AS1, LOC440600, FAM171A2, ISYNA1, ANKRD13C, TMEM198, SERINC5, TTC16, MIR1204, CAMK2N2, BEND3, CCDC88A, SNORD31, RABL6,
SRPRA, ATP5F1D, PSMG4, SCG3, PTBP2, TXNDC12, HTT, SCN8A, MARCHF5, SERPINF1, MRPS11, ZNF646, FH, CYB5B, ABCC8, EMC3, ENOSF1, FLJ33534, SAP30BP, AP1M1, FAU, RASA3, MAD2L1BP, IRF2BPL, PSMA6,
MUL1, VSIG10L, CRPPA, REEP5, PLPPR2, EMG1, CYB561, SFRP5, LOC284865, CDC34, NIM1K, HNRNPAB, CRNDE, NAPSA, ZNF644, IFT20, CDK11B, TINF2, LINC02880, SFTPA2, TMEM97, FGFBP3, GNG4, VPS33B, RSU1,
CXCL3, STAT6, TBX6, RAP2B, KANSL2, KRABD3, CDC5L, KAT7, PEX13, SFXN5, DDX17, GIN1, CBX5, MIR10A, DPH5, KPNA6, ABHD13, SLC38A1, CBLL1, SNORD4B, INTS5, EPHA10, RBM14-RBM4, MAX, CNOT12,
EIF2A, SNRNP70, MIR144, ZC3H8, RPL23A, CUL5, PAPSS1, KEL, H2AC20, ZNF263, POLRMT, LOC100630918, NCR3LG1, GAR1, PDCD6IP, SKA3, PTPN23, CXXC1P1, TEAD4, GALNT11, TAB1, CXorf58, ANKRD52, SCG2, DCAF7,
RUSC1-AS1, PAIP1, MBTPS2, USP51, HNRNPA0, CBX2, SLC49A3, SPPL2A, PRTG, TNFRSF10A-DT, HARS1, THSD1P1, ETS2, SAMD13, MRPS12, ZNF627, EXTL2, TP53I3, WEE1, LCMT2, ZFAND3, NFATC2IP, NUBPL, VPS25, PLAU,
ATP6V1G2, CAMKMT, PPIA, NT5C, ZC3H13, NMS, NEFH, SH3BGR, LOC100131655, KCNH8, POLG, CKS1B, MIR4672, KDELR3, KLHDC2, SUGP2, MC1R, RNF168, TRAPPC10, SLC9A3-OT1, NAA35, CDCA2, ATP5PO, CCDC78, SSR1,
RPS4X, ANKRD29, SP4, NUCLEOLIN, FBXL13, DYNLT1, BAG1, GOLT1B, NADK, FNDC8, ZC3H11A, AAK1, MIR4692, DEPDC1B, ZNHIT2, GBA1, SLC25A1, RGS7, BCOR, FAM78B, SSB, RIC3, COG5, SLC25A35, C1orf35,
DNAJB1, GDAP1, CHD1L, CDC42SE1, AGBL3, PLIN3, KRT17, SLC25A19, CELF6, ARL14EP, PRDM4, COA7, SRSF5, CHTF18, NQO1, BCL7A, GPRC5C, MRPS33, CARMIL3, WNK1, GRAMD1A, SLC25A11, ZNF629, CAT, MTMR1,
DBP, MLH1, RAB5B, ZSCAN25, NIPSNAP1, C16orf96, EIF2AK1, ZDHHC17, SLC19A1, ZNF474, DBX1, ADGRF3, SNORD50A, VIRMA, STAM, NT5M, ZNF83, ERMARD, TMEM144, NDUFAF2, PTAR1, CDK13, LZTR1, DIAPH1, GGA2,
CYP4V2, ZFR, RPSA, MTMR2, PRKRA, IPO7, SNX1, PCED1B, MAN1A2, DLEU1, ERRFI1, FBXL20, ITPRIP, SF3B5, MMP24, AIFM2, GAPDH, CDC42EP1, GYPE, HNRNPD, DNAI4, MIR663A, WDR70, RAD9B, HHATL,
INA, AGPAT4, SLC6A19, TSPYL2, TMEM17, PHC3, POU2F3, SPTLC2, DYNLT2B, SMAGP, PRKAB1, ALK, JTB, ZNF593, RNF32-DT, VCL, ARL2-SNX15, TRMT1, PAQR4, ANP32E, RBMX, ELP1, SHLD1, ZMPSTE24, ZBTB7B,
SART1, RAB6A, DSCR8, CRYBA2, ZNF48, MIR4466, SNHG4, SETD4, GLO1, SAMD8, GRIK2, LOC100132356, CRIPT, MAN2A1, GLUD1, PDCD6, MIR4729, HDDC2, S100A10, GORASP1, PUS7L, ARF5, ZMYM5, ABHD14B, ISG15,
MAFG-AS1, ZNF354B, SOS1, SUGP1, ZFPM2, CHRM4, GDF11, ZNF24, DCLRE1C, MAN1A1, SREK1, TEN1, NR4A2, DECR1, STARD7, RAD51C, RAC2, SNTB2, LOC100506023, ZCWPW1, EFNA3, MIR18A, ARGFXP2, CIRBP-AS1, ARFIP1,
DGCR5, DPF3, SNORA80B, COTL1, LEKR1, STX12, DNAJC2, ACTR3C, TADA2A, ABCA15P, OGT, NF1, PPM1D, AHI1-DT, POP7, PRICKLE3, GPR176, SLC31A1, SPR, ACY1, NIBAN1, CD320, CFAP126, ZNF767P, FAM174C,
ATM, KLHL23, DCUN1D2, GPR107, BCDIN3D, ZMYM6, MAFA, TSTD2, NSMCE1, DNAJC30, RECQL4, DEK, INTS13, ARHGAP18, STK26, HAUS2, BTBD19, STXBP2, AXL, SMIM10, H1-0, PCBP2, MINDY2, YBX2, COQ10B,
ZNF706, MND1, UGP2, NDUFC2-KCTD14, KIAA1586, DHX30, HEY1, LOC100289561, METTL13, DHFR, EPCAM, CCS, LRFN4, AAAS, IMPDH2, DNAJA3, LCA5, ELOVL2, ALS2, FOXRED1, TRIT1, PFKM, OMG, HEMK1, TBCC,
PSMD14, HSBP1, NNMT, H4C1, H1-2, ACE, ILF2, MAP3K6, CREM, SH2B1, HPS4, MIS12, ABCB10, PIGO, RAD21, XPC, DNAJC7, MARCHF9, OAS3, EVA1B, CMPK1, WDR43, ZFP91, ZNF445, IFNGR2,
FBF1, KLLN, SARAF, RPP38, SEC11C, HSPB2-C11orf52, ENO1-AS1, ZNF391, METTL5, RAD51L3-RFFL, GFPT1, MBTPS1, NET1, KIF5B, NIPSNAP3A, UQCC2, LOC644961, FEM1C, SYT13, POLA2, CNOT6, IFNAR1, USP14, FHIP1B, NUP153,
GNPDA2, NBAS, KRT79, BRAF, SLC39A3, MYH7B, CDCA7, CRMP1, GAREM2, HROB, ZNF611, NMNAT2, DR1, RHOG, CFAP410, TMEM79, BEX2, MRPS18C, RAB8B, RTN4, EXOSC2, TENT4B, CSNK1A1, BCR, PSME4,
HSP90AA1, TSSK1B, KCTD3, INO80D, LGALS1, CACTIN-AS1, NOP53, SLC25A40, RPS14, E2F6, REV1, KCNS2, SNRNP200, GNA13, TK1, GPC5, ZNRF2P2, UQCR11, CFD, FIZ1, PCDHA7, SYNRG, ITPR3, C15orf40, INTS12,
PIAS3, CDKAL1, TXNDC11, CITED2, PLEKHA8P1, KDM1A, RNF207, TMEM272, HINT2, NFIC, SLC15A4, DYNC2I1, SWT1, AHNAK, ZFYVE28, PLOD3, MTERF3, SPTSSA, SYPL1, ZNF837, DDX56, EXOSC7, MED7, BSN-DT, FDXR,
ACAD10, PANX3, PCCB, KCNC3, CCNE2, HSDL2, H3-3A, METTL9, MIR3610, RPL39, GNB1L, CPNE7, GNPAT, RIPK2, PCBP1, ST20-MTHFS, EAF1, ZNF513, IFNAR2, LCOR, FAM53C, ACVR1C, LOC439994, ANKRD37, RRP8,
FAM234B, MMGT1, ANO6, GTF3C5, DYNLT4, CLNS1A, HSPA8, GEMIN4, S100A13, THAP5, RNF213, XRRA1, UBE2Q2, LRRC61, ATP8B2, REXO2, GAL3ST4, POGLUT3, PCBD2, PCDH12, CHMP1B, CCDC47, MIR548H2, SMNDC1, NEU3,
APOL2, PTPN4, ING3, GPR26, SCLT1, SNORD26, DHODH, SNORD45A, GATAD1, CPOX, SPRY2, ITGB5, UCHL5, FAH, HOXB2, S100A6, RTP3, ABTB1, TPRKB, SLC33A2, TMEM41A, PRKAG1, UBLCP1, RPL4, ERCC6L2-AS1,
MIR1306, USP1, NOTUM, SPRED2, KAZALD1, ASH1L, CDC42EP4, CCT6B, CMTR1, HOMER1, CCND3, PRRG1, MRPL24, TTI2, HES3, ORAI3, DPF2, NUP43, KLHL18, USP28, MAD2L1, CCAR2, PPA1, ZBTB49, LOC93622,
MOV10, TPT1, MADD, CDCA4, PIM2, POLB, NPHP1, TMEM192, IER5, BOLA3-DT, TNFRSF10A, POLR1F, SLC16A9, CRYAB, RCAN3, ACADS, BRICD5, YBX1, CRH, ARMCX5-GPRASP2, PARP2, YJU2, TRPC1, AP3B2, PTPN12,
CRIP2, PGRMC2, LNPEP, YKT6, RXFP3, CNNM2, HNRNPL, COPRS, YBX3, MPST, PKP4, KLHL11, COLGALT2, UTP18, BAZ1A, TMEM165, POLH, CEP85L, INPPL1, ZNF670-ZNF695, TMC8, SFT2D1, TRMT1L, SELENOI, SDCBP,
PRR13, NFAT5, BMP1, OPRL1, SPDL1, TRIM35, NAE1, NRTN, NUP205, SKIC3, SLX9, REEP4, OGA, EIF4E, XRCC6, CNST, RHOH, ATP6V1B2, TNFRSF9, DLG1, RPRD2, SKIDA1, BAHD1, SRPK1, LTAP1,
SH3BGRL2, TMEM131L, CCDC15, CLPP, SRCAP, BORCS5, FBXL8, NUP155, MIR3184, MICOS10-NBL1, RNPC3, CDT1, HNRNPK, RPL27A, SLC25A32, PHTF1, GALNT7, MOGS, ARHGEF2, PSME3, INTS7, MIR4734, SUGCT, ATP5MF-PTCD1, UCA1,
DIAPH3, ZNRF2P1, ZNF280A, MEGF8, WDR26, CAHM, ANXA6, MTHFD1L, PPFIBP1, RNF170, SEC11A, UBE2D1, SMYD3, ASNS, IDH3B, TDP2, RREB1, LOC100630923, PCYT1A, ZNF394, IP6K1, CDK5, SLC25A13, ETV5, PLPPR3,
DHDDS, GANC, BMPR2, ZCCHC4, RASSF3, HERPUD2, FADS1, TAF8, HNRNPA2B1, PRADC1, ARRDC1-AS1, SBNO2, SV2A, ABI2, TTC21B, SLC25A51, SNORD28, TRPC4AP, RPLP1, WRN, QTRT1, CDR2L, EPB41L2, CCNI, MCM6,
CYB5R4, TWSG1, PNPT1, TMEM51-AS1, BSDC1, ABHD6, DNAJC3, SFN, SLC17A7, RNF44, SNORD49A, NEK2, NUP42, TAF4B, CIMAP1A, SFT2D2, USO1, RACK1, ATXN7L3B, GCAT, SCN1A, HAGHL, MTHFD2, TMEM65, MED14,
SMARCAD1, CRAT
